Organism: Homo sapiens
Source: Harmonizome dataset DisGeNET Gene-Disease Associations
Set type: disease
Association: gene-disease associations curated from genetic association studies
Measurement: genetic association by data aggregation from genome-wide association and other genetic association studies

Genes (85):
APEX1, APOE, AQP1, ATF4, ATF6, BCL2L2, BDNF, BFSP1, C3, CASP3, CAT, CD14, CD19, CNTF, COL11A2, CRYAA, CRYAB, CRYBB2, CRYGD, EFNA5, EPHA1, EPHA2, ERCC1, ERCC2, ERN1,
EZR, FTL, G6PD, GABPA, GALK1, GJA3, GJA8, GPX1, GPX4, GSTK1, GSTM1, GSTM2, GSTM3, GSTO1, GSTO2, GSTP1, GSTT1, HIF1A, HPGDS, HSF4, HSPA1B, HSPA4, IDO1, IL2, IL37,
IL38, KEAP1, KL, KLC1, LIM2, LMNA, LOC102724652, LOXL1, LSS, MAP1LC3B, MINDY4, MTHFR, NAT2, NEIL2, NFE2L2, OGG1, PARP1, PLCD3, PRDX6, SERPINF1, SIRT1, SLC16A12, SLCO6A1, SOD1, SOD3,
TDRD7, TP53, TP53INP1, TUG1, TXNRD1, TXNRD2, WRN, XPC, XRCC1, ZNF350

Set: Age-Related Cataract
Link: https://www.disgenet.org/browser/0/1/0/C0036646
